Organism: Mus musculus
Source: TransmiR v3, ChIP-seq

Level 1: binding at a predicted promoter (22):
- mmu-mir-101c
- mmu-mir-1191a
- mmu-mir-1192
- mmu-mir-12191
- mmu-mir-12197
- mmu-mir-1894
- mmu-mir-1941
- mmu-mir-218-2
- mmu-mir-3084-2
- mmu-mir-3089
- mmu-mir-345
- mmu-mir-3473e
- mmu-mir-350
- mmu-mir-5620
- mmu-mir-6239
- mmu-mir-6956
- mmu-mir-6987
- mmu-mir-702
- mmu-mir-7054
- mmu-mir-7237
- mmu-mir-760
- mmu-mir-7678

Level 2: binding at a promoter supported by high-throughput data (25):
- mmu-mir-199a-2
- mmu-mir-214
- mmu-mir-598
- mmu-mir-6371
- mmu-mir-6541
- mmu-mir-664
- mmu-mir-6900
- mmu-mir-6905
- mmu-mir-6916
- mmu-mir-6928
- mmu-mir-6967-1
- mmu-mir-6967-2
- mmu-mir-6984
- mmu-mir-7002
- mmu-mir-701
- mmu-mir-7037
- mmu-mir-7042
- mmu-mir-7052
- mmu-mir-7070
- mmu-mir-7079
- mmu-mir-709
- mmu-mir-7646
- mmu-mir-7670
- mmu-mir-8098
- mmu-mir-8101

Transcription factor: Atf2 (activating transcription factor 2)
